Organism: Drosophila melanogaster
Source: FlyBase phenotype annotations (phenotypic class, or the anatomical structure affected)

Genes whose perturbation gives this phenotype (9):
- Bar (Bar): Bar<BB>
- fu (fused): fu<1> PMID:8674424; fu<1> PMID:9093856
- hh (hedgehog): hh<ts2> PMID:8674424
- noc (no ocelli): noc<7> PMID:9175495
- oc (ocelliless): oc<γa1> PMID:8674424; oc<otd-YH13> PMID:8582270; oc<2> PMID:8582270; 1 more
- ptc (patched): ptc<16> (somatic clone, increased number) PMID:14704176
- rdo (reduced ocelli): rdo<8-156> PMID:18820435
- smo (smoothened): smo<3> (somatic clone, increased number) PMID:14704176; smo<D16> (somatic clone, increased number) PMID:14704176
- so (sine oculis): so<3> (adult stage, somatic clone) PMID:22912416

Phenotype: medial ocellus
Medial ocellus located on the ocellar triangle of the dorsal postfrons of the adult head, just anterior to, and in between the two medial ocelli. It has around 75 photoreceptors (Dorkenwald et al., 2024). Each half is formed by one of the two (left and right) eye discs (Jean-Guillaume and Kumar, 2022).
Identifier: FBbt:00004507
Synonyms: anterior ocellus; aOC
Parent terms: is a ocellus
